microRNA set: FK506 binding (GO:0005528)
Species: Mus musculus
Database: miEAA, GO Annotations indirect mature

microRNAs (7):
- mmu-miR-149-5p
- mmu-miR-181a-5p
- mmu-miR-19b-3p
- mmu-miR-24-3p
- mmu-miR-26a-5p
- mmu-miR-301b-3p
- mmu-miR-425-5p
